Disease: age related macular degeneration 1
Species: Caenorhabditis elegans
Database: Alliance of Genome Resources disease annotations
Description: An age related macular degeneration associated with polymorphism in the hemicentin gene (HMCN1) on chromosome 1q25.3-q31.1.
Identifier: DOID:0110014
Synonyms: age related maculopathy 1; ARMD1
Parent terms: is a age related macular degeneration
Evidence codes: IEA electronic annotation

Associated genes (2):
- gldi-2 (EGF-like domain-containing protein): implicated via orthology, IEA based on Vldlr (Mmu)
- him-4 (EGF-like domain-containing protein;Ig-like domain-containing protein): implicated via orthology, IEA based on HMCN1 (Hsa)
